# fhit

Organism: Homo sapiens
Source: Harmonizome dataset GeneRIF Biological Term Annotations
Set type: biological term
Association: gene-biological term associations from literature-supported statements describing functions of genes
Measurement: association by literature curation

fragile histidine triad. This gene, a member of the histidine triad gene family, encodes a diadenosine 5',5'''-P1,P3-triphosphate hydrolase involved in purine metabolism. The gene encompasses the common fragile site FRA3B on chromosome 3, where carcinogen-induced damage can lead to translocations and aberrant transcripts of this gene. In fact, aberrant transcripts from this gene have been found in about half of all esophageal, stomach, and colon carcinomas. Alternatively spliced transcript variants have been found for this gene. [provided by RefSeq, Oct 2009] (NCBI Entrez Gene Database, 2272)

Genes (43):
EGFR E2F1 MYCL RARB VHL BRCA1 WWOX BCL2 ERBB2 SPARC DNMT3B FDXR CDKN1A PTPRD NBAS PCNA CDKN2A ALK TNFSF10 GNAQ MKI67 CHUK CTNNB1 TP53 ANXA4
CDKN2B FHIT RASSF1 PTEN MIR143 TENM4 MYC CCND1 PROM1 MLH1 CHEK1 GATA6 MDM2 MGMT APC UBE2I NIT1 CCNB1
